intracellular vesicle
Rattus norvegicus, Gene Ontology annotations

Any vesicle that is part of the intracellular region.

Identifier: GO:0097708
Parent terms: is a vesicle; is a intracellular membrane-bounded organelle
Child terms with annotated genes: cytoplasmic vesicle (2191)
Aspect: cellular component
Further genes annotated only to more specific terms: 2178
Evidence codes: IBA biological aspect of ancestor; IDA direct assay; IEA electronic annotation; ISO sequence orthology; ISS sequence or structural similarity

Genes annotated directly (7):
- Aqp8 (aquaporin 8): located in, ISS; ISO
- Syt1 (synaptotagmin 1): located in, IDA PMID:14715137
- Vamp3 (vesicle-associated membrane protein 3): part of, IDA PMID:12737809
- Mcoln1 (mucolipin TRP cation channel 1): is active in, ISO
- Prkn (parkin RBR E3 ubiquitin protein ligase): located in, IDA PMID:12472897
- Itsn1 (intersectin 1): is active in, IBA | located in, IDA PMID:12548702; IEA
- App (amyloid beta precursor protein): is active in, ISO

Genes annotated directly: located in, IEA; ISO (5):
- Abca1 (ATP binding cassette subfamily A member 1)
- Abca13 (ATP binding cassette subfamily A member 13)
- Tyrp1 (tyrosinase-related protein 1)
- Lrig2 (leucine-rich repeats and immunoglobulin-like domains 2)
- Rab29 (RAB29, member RAS oncogene family)

Genes annotated directly: is active in, IEA; ISO (4):
- Col6a1 (collagen type VI alpha 1 chain)
- Tmem163 (transmembrane protein 163)
- Gabrr2 (gamma-aminobutyric acid type A receptor subunit rho 2)
- Gabrr1 (gamma-aminobutyric acid type A receptor subunit rho 1)

Genes annotated directly: located in, ISO (4):
- Egfr (epidermal growth factor receptor)
- Plcg2 (phospholipase C, gamma 2)
- Neo1 (neogenin 1)
- Appl1 (adaptor protein, phosphotyrosine interacting with PH domain and leucine zipper 1)
